Organism: Homo sapiens
Source: Harmonizome dataset HPO Gene-Disease Associations
Set type: phenotype
Association: gene-phenotype associations by mapping disease genes to disease phenotypes
Measurement: association by data aggregation

Genes (519):
GALNS, CD96, LMX1B, LARS2, FUZ, SEMA5A, SEC23A, TCTN1, SOX9, MPL, ERLIN2, IDH2, POMT2, MAP2K1, SALL4, TBX4, ARID1A, FLNB, SCN9A, TMEM67, AHI1, CCBE1, ACP5, KCNJ2, NFIX,
PLOD3, ATP7A, RETREG1, ANKRD11, CHRNA1, FANCL, WRAP53, CCDC8, SH2B1, TCTN2, NPR2, SETX, ZNF423, ROBO3, NSD2, TGFBR1, TPM2, SLC16A2, GOSR2, SPG7, CASK, AIFM1, NALCN, FBN1, COL5A1,
CANT1, ACADS, PMM2, NRAS, MKS1, TFAP2A, ADAMTS10, GCH1, LRP4, GJC2, SMARCAL1, FAT4, RAPSN, DLX5, AMER1, ROR2, NSUN2, SF3B4, PIK3R2, ATP6V0A2, LARP7, CHRM3, PRDM5, RIT1, RECQL4,
NDN, CTSK, FLII, SHH, SETD5, GNE, AIP, SPART, CHRND, AGA, GBA1, HMGB3, ELN, MAPK1, WNT1, COL6A3, SBF2, B3GALT6, GTF2IRD1, UPB1, ALMS1, CDKL5, PTDSS1, GPC3, RPS6KA3,
PMP22, MAMLD1, CRLF1, KLHL41, GBA2, CUL4B, KIF5A, VPS13B, RPGRIP1L, MMP2, PSAT1, RIN2, PRKAR1A, GNAQ, TRAPPC11, SLX4, CHST14, CHRNE, ARX, PEX7, COL27A1, IKBKG, MEIS2, EIF2AK3, CPAP,
PAPSS2, TRAPPC2, OBSL1, GUSB, CHST3, EXT1, SMARCA4, FANCB, ZDHHC9, DDX59, COL2A1, DDR2, DDHD1, VIPAS39, PIGT, TMEM138, PHGDH, FANCG, HSPG2, COL1A1, GNPTAB, FGFR3, PTCH2, CEP41, KAT6B,
BAG3, DNMT3A, IRF6, PPIB, TERT, FANCE, HSD17B10, RMRP, P3H1, FKTN, MAN2B1, UPF3B, DYM, TERC, MMP13, HDAC8, FGD1, POMK, IGBP1, COL5A2, MED12, FANCC, GDF6, H19, WNK1,
GDF5, PLOD1, BRCA2, MAPT, CTC1, PUS1, COMP, PLEKHG5, SERPINH1, FANCD2, ACTB, KDM6A, VPS53, BPNT2, ATRX, RFC2, GDAP1, DHCR7, SLC12A6, CEP152, MBTPS2, SGCA, CTNND2, BIN1, MECP2,
FUCA1, FLNA, NTNG1, TMEM237, MYH3, GNPAT, RAB3GAP2, RUNX2, PQBP1, SOX11, CCN6, ANO5, VPS37A, FAM111B, HYCC1, SP7, PTCH1, B9D1, PCYT1A, MVK, NEB, TUBGCP6, FMR1, STAC3, GARS1,
LEMD3, TINF2, RAI1, ERCC8, DPAGT1, TNXB, FBXL4, RAB18, SNRPN, CBS, SCARB2, HES7, RYR1, DAG1, CLIP2, HRAS, A2ML1, FANCI, DKC1, SLC2A10, DKK1, NSDHL, FGD4, SIX3, SMAD3,
LFNG, NRXN1, LAMA2, ACVR1, TMEM216, CPLANE1, PLEC, IDS, SGCG, HGSNAT, B3GAT3, EZH2, RAF1, ITGA7, TGFB1, FLVCR1, XYLT1, PRPS1, SDHD, APTX, LMNA, COL6A2, SH3TC2, SEMA3E, TBX6,
CTDP1, NIN, RET, PAX3, GJB1, TBC1D20, TBL2, BANF1, ATR, FXN, HARS2, MGME1, RAD51C, SLC26A2, SELENON, SBF1, TTI2, UBE3A, ERCC1, IDH1, AIMP1, PALB2, CREBBP, FKBP10, ALDH18A1,
PORCN, ASAH1, PAX6, NOTCH2, TCTN3, PUF60, MEOX1, KCNAB2, NDP, BCR, LRP5, GNAS, ZMPSTE24, TMEM231, ABCC6, SCN4A, FGFR2, GABRD, RAB3GAP1, MESP2, BRIP1, ATL1, PHF8, SMARCB1, CLIC2,
WNT3A, GDF3, RBM8A, FANCF, PHF6, TWIST1, NSD1, ERCC4, RBM28, OCRL, POLD1, CAVIN1, ARL13B, MGAT2, TMCO1, KIF22, FHL1, B4GALNT1, STAT3, GORAB, ACTA1, PCNT, TBX5, COL6A1, USB1,
EGR2, POMGNT1, PRX, FOXG1, CEP290, MATN3, BCOR, RTEL1, CRKL, IGF2, SH3PXD2B, PTPN11, ERCC6, MYL2, ACAN, SMCHD1, RAB23, BAZ1B, MARS2, LIFR, SMARCA2, FGFR1, AKT1, CHD7, INPP5E,
DPM2, CUL7, RBCK1, VANGL1, WASHC5, HPGD, NELFA, SMS, PIEZO2, NF1, POR, COL11A2, HGD, COL3A1, SKI, LIG4, TGFBR2, TNNT3, ZNF469, BRAF, FANCM, EXT2, NHP2, ALDH3A2, MEGF10,
KIF1A, DMD, DCHS1, COLQ, MTMR2, SHOX, FBN2, DOK7, ARSB, ECEL1, SDHC, SMARCE1, L1CAM, COL1A2, KRAS, KLLN, CSPP1, GPC4, TPI1, ELP1, KCNQ1OT1, PGM3, SDHB, MAP2K2, FANCA,
SOS1, VPS33B, SLC52A3, DLL3, SUFU, MPZ, NEU1, TOR1A, ADAMTS2, NPHP1, TBX2, RBBP8, BMP1, ABCB7, VDR, TPM3, IDUA, GNPTG, PDE11A, ALS2, PTEN, LBR, CC2D2A, YARS2, SLCO2A1,
SRD5A3, TMEM165, FRG1, HK1, GAD1, HACD1, SBDS, HSD17B4, TTPA, ACTG1, ARID1B, DUX4, KMT2D, PIK3CA, BDNF, VCP, HMGA2, MFN2, ATRIP, EFNB1, ZBTB20, CLPP, B3GLCT, NECTIN1, WDR81,
TRPV4, TBX1, EBP, POMT1, GTF2I, KANSL1, SETBP1, SLC52A2, AP1S2, FKRP, LIMK1, NAA10, DYNC2H1, GAN, TNNI2, MYH7, CRTAP, UBA1, ZC4H2, HOXD13, TGFB2, BICD2, CCDC22, ERCC2, FBLN5,
CHRNG, GLB1, MOGS, PYCR1, TRPS1, HSPB8, DNA2, PLOD2, CLCF1, MTM1, SIL1, PRDM16, WNT5A, LETM1, WT1, TRMT10A, IHH, NOP10, FKBP14

Gene list: abnormality of the curvature of the vertebral column
The presence of an abnormal curvature of the vertebral column. (Human Phenotype Ontology, HP_0010674)
Link: http://compbio.charite.de/hpoweb/showterm?id=HP:0010674
